abnormality of the right ventricle
Homo sapiens, Harmonizome dataset HPO Gene-Disease Associations

An abnormality of the right ventricle of the heart. (Human Phenotype Ontology, HP_0001707)

Link: http://compbio.charite.de/hpoweb/showterm?id=HP:0001707
Set type: phenotype
Association: gene-phenotype associations by mapping disease genes to disease phenotypes
Measurement: association by data aggregation

Genes (11):
CFTR, FLNA, BMPR2, VPS33B, BTK, ROR2, WNT5A, SGCG, CACNA1D, NOTCH1, STAMBP
